Phenotype: Multiple joint dislocation
Species: Homo sapiens
Database: Human Phenotype Ontology gene annotations
Description: Dislocation of many joints.
Identifier: HP:0012095
Parent terms: is a Joint dislocation

Genes with this phenotype in their diseases (12):
- CHST3 (carbohydrate sulfotransferase 3): Larsen-like syndrome, B3GAT3 type (OMIM:245600, 20/24)
- COL1A2 (collagen type I alpha 2 chain): Arthrochalasia Ehlers-Danlos syndrome (ORPHA:1899, very frequent)
- B3GALT6 (beta-1,3-galactosyltransferase 6): B3GALT6-related spondylodysplastic Ehlers-Danlos syndrome (ORPHA:536467, very frequent)
- KIF22 (kinesin family member 22): Spondyloepimetaphyseal dysplasia with joint laxity, leptodactylic type (ORPHA:93360, frequent)
- TNXB (tenascin XB): Classical-like Ehlers-Danlos syndrome type 1 (ORPHA:230839, frequent)
- B3GAT3 (beta-1,3-glucuronyltransferase 3): Larsen-like syndrome, B3GAT3 type (OMIM:245600, 20/24)
- GNB2 (G protein subunit beta 2): neurodevelopmental disorder with hypotonia and dysmorphic facies (OMIM:619503, 1/1)
- RNU4ATAC (RNA, U4atac small nuclear): Lowry-Wood syndrome (OMIM:226960, 1/2)
- EXOC6B (exocyst complex component 6B): spondyloepimetaphyseal dysplasia with joint laxity, type 3 (OMIM:618395)
- THBS2 (thrombospondin 2): Ehlers-Danlos syndrome, classic-like, 3 (OMIM:620865, 3/3)
- GZF1 (GDNF inducible zinc finger protein 1): joint laxity, short stature, and myopia (OMIM:617662, 2/5)
- COL1A1 (collagen type I alpha 1 chain): Arthrochalasia Ehlers-Danlos syndrome (ORPHA:1899, very frequent)
